CCT369260
Homo sapiens, Probes & Drugs

Targets (8):
- ADORA1 (adenosine A1 receptor): biochemical pActivity 5.88
- ADRB3 (adrenoceptor beta 3): biochemical pActivity 5.4
- BCL6 (BCL6 transcription repressor): biochemical pActivity 6.28; cellular pActivity 7.24
- HRH3 (histamine receptor H3): biochemical pActivity 5.66
- HTR1D (5-hydroxytryptamine receptor 1D): biochemical pActivity 5.21
- OPRM1 (opioid receptor mu 1): biochemical pActivity 6.06
- SLC6A3 (solute carrier family 6 member 3): biochemical pActivity 5.3
- TMEM97 (transmembrane protein 97): biochemical pActivity 5.6
